mammary gland primordium
Mus musculus, Alliance of Genome Resources curated wild-type expression

Identifier: EMAPA:38037
Parent terms: part of integumental system
Child terms with annotated genes: mammary mesenchyme (33); mammary bud (47); mammary placode (16); mammary gland primordium epithelium (48); mammary fat pad precursor (2); mammary sprout (5)
Aspect: anatomical structure

Genes expressed here (39):
- Sostdc1 (sclerostin domain containing 1): (TS19, RNA in situ) PMID:22509524; (TS20, RNA in situ) PMID:22509524
- Lef1 (lymphoid enhancer binding factor 1): (TS21, immunohistochemistry) PMID:7958926; (TS21, RNA in situ) PMID:7958926; 1 more
- Esr1 (estrogen receptor 1 (alpha)): (TS22, RNA in situ) PMID:10330493; (TS23, RNA in situ) PMID:9256346
- Krt14 (keratin 14): (TS24, immunohistochemistry) PMID:19937336; (TS23, immunohistochemistry) PMID:19937336
- C2cd2 (C2 calcium-dependent domain containing 2): (TS22, RNA in situ) PMID:12466854
- Tubb3 (tubulin, beta 3 class III): (TS20, immunohistochemistry) PMID:30628891
- Ripk4 (receptor-interacting serine-threonine kinase 4): (TS22, RNA in situ) PMID:12466854
- Zfp157 (zinc finger protein 157): (TS22, knock-in reporter) PMID:23315963; (TS24, knock-in reporter) PMID:23315963
- Ltbp1 (latent transforming growth factor beta binding protein 1): (TS24, knock-in reporter) PMID:24262428
- Irx6 (Iroquois homeobox 6): (TS21, RNA in situ) PMID:11520674; (TS21, RNA in situ) PMID:11335133
- Esrra (estrogen related receptor, alpha): (TS23, RNA in situ) PMID:9256346
- Hoxa9 (homeobox A9): (TS20, RNA in situ) PMID:9892669
- Irx5 (Iroquois homeobox 5): (TS21, RNA in situ) PMID:11520674
- Dach2 (dachshund family transcription factor 2): (TS22, RNA in situ) PMID:11287190
- Mbnl1 (muscleblind like splicing regulator 1): (TS24, RT-PCR) PMID:20009516
- Krt6 (keratin 6): (TS23, immunohistochemistry) PMID:19937336; (TS24, immunohistochemistry) PMID:19937336
- Mbnl2 (muscleblind like splicing factor 2): (TS24, RT-PCR) PMID:20009516
- Hoxb9 (homeobox B9): (TS20, RNA in situ) PMID:9892669
- Hoxd9 (homeobox D9): (TS20, RNA in situ) PMID:9892669
- Sox11 (SRY (sex determining region Y)-box 11): (TS21, RNA in situ) PMID:9337129
- Nrg1 (neuregulin 1): (TS22, immunohistochemistry) PMID:17960183
- Msx1 (msh homeobox 1): (TS21, knock-in reporter) PMID:9256350
- Dgkz (diacylglycerol kinase zeta): (TS21, RNA in situ) PMID:9657393
- Trp63 (transformation related protein 63): (TS25, immunohistochemistry) PMID:37919421
- Sall1 (spalt like transcription factor 1): (TS21, RNA in situ) PMID:11231076
- Six1 (sine oculis-related homeobox 1): (TS25, northern) PMID:20074369; (TS25, knock-in reporter) PMID:20074369
- Bmp2 (bone morphogenetic protein 2): (TS20, RNA in situ) PMID:9892669
- Gli1 (GLI-Kruppel family member GLI1): (TS21, RNA in situ) PMID:22046263
- Calcr (calcitonin receptor): (TS23, RT-PCR) PMID:9886862
- Zfp503 (zinc finger protein 503): (TS21, RNA in situ) PMID:25538248
- Rarb (retinoic acid receptor, beta): (TS21, immunohistochemistry) PMID:22387209
- Sema6a (sema domain, transmembrane domain (TM), and cytoplasmic domain, (semaphorin) 6A): (TS20, knock-in reporter) PMID:30628891
- Dkk4 (dickkopf WNT signaling pathway inhibitor 4): (TS21, RNA in situ) PMID:37435631
- Erbb3 (erb-b2 receptor tyrosine kinase 3): (TS22, immunohistochemistry) PMID:17960183
- Krt8 (keratin 8): (TS21, immunohistochemistry) PMID:37919421; (TS25, immunohistochemistry) PMID:37919421; 1 more
- Gli3 (GLI-Kruppel family member GLI3): (TS20, RNA in situ) PMID:22046263
- Lmx1b (LIM homeobox transcription factor 1 beta): (TS19, knock-in reporter) PMID:15562281; (TS22, knock-in reporter) PMID:15562281; 3 more
- Irx3 (Iroquois related homeobox 3): (TS21, RNA in situ) PMID:11520674
- Mir206 (microRNA 206): (TS20, RNA in situ) PMID:23733266

Further genes annotated to more specific terms (73):
Spry1, Plpp3, Bmp4, Nrg3, Wnt10b, Esr2, Smad1, Eaf2, Foxi3, Cdh2, Egfr, Pth1r, Dact1, Kremen2, Lsamp, Kit, Tnc, Fgf10, Dusp6, Ntmt2, Fgfr2, Erbb4, Edar, Ihh, Pthlh,
Pdgfra, S1pr3, Shh, S1pr2, Mme, Sema3d, Unc5b, Tac1, Smad5, Wnt10a, Ntn1, Nme1, Sema3f, Lgr4, Kdm5b, Twist1, Mki67, Nrg4, Etv4, Pdgfa, Rspo1, Septin9, Ascl4, Negr1, Ccnd1,
Ntrk2, Krt5, Epcam, Ar, Fgf7, Tbx3, Ptch1, Opcml, Vegfa, Ctnnb1, Etv1, Erbb2, Smad9, Esrp1, Fn1, Rplp0, Msx2, Etv5, Nrg2, Vim, Hmga2, Unc5d, Id1
